Organism: Mus musculus
Source: TransmiR v3, ChIP-seq

Level 1: binding at a predicted promoter (4):
- mmu-mir-101c
- mmu-mir-6236
- mmu-mir-702
- mmu-mir-7669

Level 2: binding at a promoter supported by high-throughput data (3):
mmu-mir-6914 mmu-mir-6915 mmu-mir-6898

Transcription factor: Lmnb1 (lamin B1)
